# N-glycan processing

Organism: Homo sapiens
Source: Gene Ontology annotations
Aspect: biological process
Evidence codes: IBA biological aspect of ancestor; IDA direct assay; IEA electronic annotation; ISS sequence or structural similarity; TAS traceable author statement

The conversion of N-linked glycan (N = nitrogen) structures from the initially transferred oligosaccharide to a mature form, by the actions of glycosidases and glycosyltransferases. The early processing steps are conserved and play roles in glycoprotein folding and trafficking.

Genes annotated directly (13):
- FUT8 (fucosyltransferase 8): involved in, TAS PMID:11698403; IEA
- FUT9 (fucosyltransferase 9): involved in, IDA PMID:18395013; IEA
- GANAB (glucosidase II alpha subunit): involved in, IDA PMID:10929008; IBA; IEA
- MAN1A2 (mannosidase alpha class 1A member 2): involved in, TAS PMID:9592125
- MAN1C1 (mannosidase alpha class 1C member 1): involved in, IEA
- MGAT4A (alpha-1,3-mannosyl-glycoprotein 4-beta-N-acetylglucosaminyltransferase A): involved in, TAS PMID:10024668; ISS; IEA
- MGAT4B (alpha-1,3-mannosyl-glycoprotein 4-beta-N-acetylglucosaminyltransferase B): involved in, TAS PMID:10372966
- POFUT3 (protein O-fucosyltransferase 3): involved in, IDA PMID:19088067; IEA
- POFUT4 (protein O-fucosyltransferase 4): involved in, IDA PMID:19088067; IEA
- PRKCSH (PRKCSH beta subunit of glucosidase II): involved in, IDA PMID:10929008; IBA
- ST8SIA2 (ST8 alpha-N-acetyl-neuraminide alpha-2,8-sialyltransferase 2): involved in, IDA PMID:10766765; IBA
- ST8SIA3 (ST8 alpha-N-acetyl-neuraminide alpha-2,8-sialyltransferase 3): involved in, IDA PMID:10766765; IDA PMID:26192331; IBA
- ST8SIA4 (ST8 alpha-N-acetyl-neuraminide alpha-2,8-sialyltransferase 4): involved in, IDA PMID:10766765; IBA

Genes annotated directly: involved in, IBA (7):
ST8SIA6, ST8SIA1, ENGASE, MAN2A2, GANC, ST8SIA5, MAN2A1

Complexes and other annotated entities (1):
- Glucosidase II complex: involved in, IDA PMID:10929008

Further genes annotated to more specific terms (4):
- MAN1A1 (mannosidase alpha class 1A member 1)
- GNPTG (N-acetylglucosamine-1-phosphate transferase subunit gamma)
- GNPTAB (N-acetylglucosamine-1-phosphate transferase subunits alpha and beta)
- MAN1B1 (mannosidase alpha class 1B member 1)

Identifier: GO:0006491
Synonyms: N-linked glycoprotein maturation
Parent terms: is a glycoprotein biosynthetic process; part of protein N-linked glycosylation
Child terms with annotated genes: N-glycan processing to lysosome (2); endoplasmic reticulum N-glycan trimming (1); Golgi apparatus N-glycan mannose trimming (3)
